# aortic valve disease 1

Organism: Xenopus tropicalis
Source: Alliance of Genome Resources disease annotations
Evidence codes: IEA electronic annotation

A bicuspid aortic valve disease that has material basis in heterozygous mutation in the NOTCH1 gene on chromosome 9q34.

Associated genes (3):
- il6 (interleukin 6): marker via orthology, IEA based on IL6 (Hsa)
- notch1 (notch 1 receptor): implicated via orthology, IEA based on NOTCH1 (Hsa)
- enpp1 (ectonucleotide pyrophosphatase/phosphodiesterase 1): marker via orthology, IEA based on Enpp1 (Rno)

Identifier: DOID:0080333
Synonyms: AOVD1
Parent terms: is a autosomal dominant disease; is a bicuspid aortic valve disease; is a congenital heart disease; is a Calcification of Aortic Valve
